mandibular retrognathia
Mus musculus, Mouse Genome Informatics, Mammalian Phenotype annotations of single-gene genotypes

abnormal posterior-shifted positioning of the lower jaw (mandible) relative to the facial skeleton and soft tissues

Identifier: MP:0030273
Synonyms: mandibular retrognathism; mandibular retroposition; receding lower jaw; receding mandible; retrognathia of lower jaw
Parent terms: is a abnormal mandible morphology; is a retrognathia

Genes whose perturbation gives this phenotype (3):
- b2b1596Clo: b2b1596Clo/b2b1596Clo
- Cask (calcium/calmodulin dependent serine protein kinase): Cask<Tg(Bnlf1)1Wln>/Cask<Tg(Bnlf1)1Wln> PMID:8494785; Cask<Tg(Bnlf1)1Wln>/Y PMID:8494785
- Col27a1 (collagen, type XXVII, alpha 1): Col27a1<tm1.2Rpbh>/Col27a1<tm1.2Rpbh> PMID:22206015
